S-formylglutathione hydrolase activity
Candida albicans SC5314, Gene Ontology annotations

Catalysis of the reaction: S-formylglutathione + H2O = formate + glutathione + H+.

Identifier: GO:0018738
Parent terms: is a thiolester hydrolase activity
Aspect: molecular function
Evidence codes: IBA biological aspect of ancestor

Genes annotated directly (1):
- CAALFM_CR09670CA (S-formylglutathione hydrolase): enables, IBA
